Organism: Homo sapiens
Source: Enrichr library Rummagene signatures
Set type: gene sets mined from supplementary tables of open-access papers
Resource: https://rummagene.com/

Labelled down (120):
SEPTIN6 FLNC CPNE8 PDE4A GSTT1 DPYSL2 TTC28 RTL5 RAB15 ZMYM4 CMYA5 SLC25A23 PTGDS ANGPT2 PRG4 SLC1A3 TMEM260 UGT1A1 PRKAR1B S1PR1 TACC1 PDLIM3 LCAT NOSTRIN PDLIM4
ATF3 FGF10 NEDD4L FGF2 PRKAB1 KIF27 PPP1R14A ACTG2 ROGDI POGZ SENP7 TMEM200B SERPINE2 CA4 HSD17B11 ABCA6 MEDAG PKN1 TBXA2R PLCXD3 SYNE1 ANKRD27 BMX SPTBN1 RILP
MSANTD2 CLU ZEB2 FAM13C SLC43A1 CPED1 CD200 FIBIN NPDC1 SRD5A3 ARSK RRAD ZNF263 MERTK HOXA7 PHF1 RAB27A JDP2 CRAT MALT1 PCDH18 GNE SERPING1 GOLGA7B EFNA4
PRPSAP1 ACSS1 MZF1 ITGB3 PDE6D CYFIP2 NKIRAS1 PPARGC1A CCDC9B CLDN5 ADD3 ZNF784 TJAP1 ARHGEF25 PTCH2 CHPT1 SHROOM1 CBY1 PLA2G2F NEK6 GRIA3 WDR59 CBX6 PHLDB1 MYLK
LRATD2 CRIM1 RBM38 TCF7L2 C4BPA CYP26B1 RBP4 PLTP MAOA SMARCD2 PMP22 GNPTAB SOD3 ADAMTSL4 HSPB2 TCAF1 SNAPC4 NPAT ATP11C CSPG4

Set: PMC9388621-41598 2022 17111 MOESM5 ESM.xlsx-DOWN Uniquechronic M3-symbol
Study: PMC9388621
